Compound: PD230368
Species: Homo sapiens
Database: Probes & Drugs

Targets (5):
- ALDH1A1 (aldehyde dehydrogenase 1 family member A1): biochemical pActivity 6.15
- FFP: biochemical pActivity 4.4
- HPGD (15-hydroxyprostaglandin dehydrogenase): biochemical pActivity 4.5
- KDM4E (lysine demethylase 4E): biochemical pActivity 5.35
- MAPT (microtubule associated protein tau): biochemical pActivity 4.95
